Organism: Saccharomyces cerevisiae S288C
Source: Alliance of Genome Resources disease annotations
Evidence codes: IEA electronic annotation

Associated genes (22):
- MSH2 (mismatch repair ATPase MSH2): implicated via orthology, IEA based on MSH2 (Hsa)
- MET13 (methylenetetrahydrofolate reductase (NAD(P)H) MET13): implicated via orthology, IEA based on MTHFR (Hsa)
- CDC28 (cyclin-dependent serine/threonine-protein kinase CDC28): marker via orthology, IEA based on CDK1 (Hsa)
- PHB1 (prohibitin subunit PHB1): marker via orthology, IEA based on PHB1 (Hsa)
- RAD50 (MRX complex DNA-binding subunit): implicated via orthology, IEA based on RAD50 (Hsa)
- PLB3 (lysophospholipase): marker via orthology, IEA based on Pla2g4a (Rno)
- CAK1 (cyclin-dependent protein kinase-activating kinase CAK1): marker via orthology, IEA based on CDK4 (Hsa)
- MSN5 (karyopherin MSN5): marker via orthology, IEA based on XPO5 (Hsa)
- BDF2 (Bdf2p): marker via orthology, IEA based on BRD4 (Hsa)
- SKM1 (putative serine/threonine protein kinase SKM1): marker via orthology, IEA based on PAK1 (Hsa)
- TRE2 (putative zinc metalloprotease): marker via orthology, IEA based on TFRC (Hsa)
- PLB2 (lysophospholipase): marker via orthology, IEA based on Pla2g4a (Rno)
- MET12 (methylenetetrahydrofolate reductase (NAD(P)H) MET12): implicated via orthology, IEA based on MTHFR (Hsa)
- STE20 (mitogen-activated protein kinase kinase kinase kinase STE20): marker via orthology, IEA based on PAK1 (Hsa)
- PLB1 (lysophospholipase): marker via orthology, IEA based on Pla2g4a (Rno)
- CLA4 (serine/threonine protein kinase CLA4): marker via orthology, IEA based on PAK1 (Hsa)
- BDF1 (chromatin-binding protein BDF1): marker via orthology, IEA based on BRD4 (Hsa)
- EST2 (telomerase reverse transcriptase): marker via orthology, IEA based on TERT (Hsa)
- OGG1 (8-oxoguanine glycosylase OGG1): implicated via orthology, IEA based on OGG1 (Hsa)
- VPS70 (putative zinc metalloprotease): marker via orthology, IEA based on TFRC (Hsa)
- SPO1 (putative carboxylic ester hydrolase): marker via orthology, IEA based on Pla2g4a (Rno)
- GTT2 (glutathione transferase GTT2): marker via orthology, IEA based on GSTT1 (Hsa)

Further genes annotated to more specific terms (3):
- CYC8 (transcription regulator CYC8)
- HSH155 (U2 snRNP complex subunit HSH155)
- ACT1 (actin)

Disease: transitional cell carcinoma
A carcinoma that derives from transitional epithelial cells.
Identifier: DOID:2671
Synonyms: TCC; transitional carcinoma; transitional cell carcinomas; transitional cell tumor; urothelial carcinoma; urothelial cell carcinoma
Parent terms: is a carcinoma; is a Urologic Neoplasms
Child terms with annotated genes: bladder urothelial carcinoma (3)
